Gene set: Macrophage Heart Mouse
Species: Mus musculus
Database: Enrichr library CellMarker 2024
Set type: marker genes of a cell type
Resource: http://bio-bigdata.hrbmu.edu.cn/CellMarker/

Genes (17):
- Aif1 (allograft inflammatory factor 1)
- C1qa (complement component 1, q subcomponent, alpha polypeptide)
- C1qc (complement component 1, q subcomponent, C chain)
- Cd68 (CD68 antigen)
- Csf1r (colony stimulating factor 1 receptor)
- Ctsc (cathepsin C)
- Fcer1g (Fc receptor, IgE, high affinity I, gamma polypeptide)
- FCGR1A
- Hp (haptoglobin)
- Itgam (integrin alpha M)
- LGALS13
- Lgals3 (lectin, galactose binding, soluble 3)
- Maf (MAF bZIP transcription factor)
- Mertk (MER proto-oncogene tyrosine kinase)
- Mrc1 (mannose receptor, C type 1)
- Siglec1 (sialic acid binding Ig-like lectin 1, sialoadhesin)
- Trem2 (triggering receptor expressed on myeloid cells 2)
